PMC11005695__S1
Homo sapiens, Harmonizome dataset PFOCR Pathway Figure Associations 2024

Thermosensitive Bi‐Adjuvant Hydrogel Triggers Epitope Spreading to Promote the Anti‐Tumor Efficacy of Frameshift Neoantigens (Pathway Figure Optical Character Recognition, )

Study: PMC11005695
Link: https://pfocr.wikipathways.org/figures/PMC11005695__S1.html
Set type: pathway
Association: protein-pathway associations extracted from figures in published literature
Measurement: association by literature curation

Genes (7):
- CGAS (cyclic GMP-AMP synthase)
- IRF3 (interferon regulatory factor 3)
- TRAF6 (TNF receptor associated factor 6)
- TBK1 (TANK binding kinase 1)
- IRF7 (interferon regulatory factor 7)
- NHS (NHS actin remodeling regulator)
- TLR7 (toll like receptor 7)
